Organism: Homo sapiens
Source: miEAA, miRTarBase mature

microRNAs (148):
hsa-let-7c-5p, hsa-miR-106a-5p, hsa-miR-106b-5p, hsa-miR-1206, hsa-miR-122-5p, hsa-miR-122b-5p, hsa-miR-1234-3p, hsa-miR-1257, hsa-miR-1285-3p, hsa-miR-1305, hsa-miR-130b-5p, hsa-miR-1470, hsa-miR-149-5p, hsa-miR-150-5p, hsa-miR-15a-5p, hsa-miR-15b-5p, hsa-miR-16-5p, hsa-miR-17-5p, hsa-miR-186-3p, hsa-miR-18a-5p, hsa-miR-18b-5p, hsa-miR-193a-3p, hsa-miR-193b-3p, hsa-miR-195-5p, hsa-miR-1976,
hsa-miR-20a-5p, hsa-miR-20b-5p, hsa-miR-2115-5p, hsa-miR-2467-3p, hsa-miR-302a-3p, hsa-miR-302b-3p, hsa-miR-302c-3p, hsa-miR-302d-3p, hsa-miR-302e, hsa-miR-3065-3p, hsa-miR-3152-3p, hsa-miR-3160-5p, hsa-miR-3162-3p, hsa-miR-3187-5p, hsa-miR-3190-5p, hsa-miR-3199, hsa-miR-320a-3p, hsa-miR-320b, hsa-miR-320c, hsa-miR-320d, hsa-miR-320e, hsa-miR-335-3p, hsa-miR-340-5p, hsa-miR-34a-5p, hsa-miR-34c-5p,
hsa-miR-3606-5p, hsa-miR-365a-5p, hsa-miR-365b-5p, hsa-miR-372-3p, hsa-miR-373-3p, hsa-miR-374b-3p, hsa-miR-375-3p, hsa-miR-376a-3p, hsa-miR-376b-3p, hsa-miR-377-3p, hsa-miR-3926, hsa-miR-3977, hsa-miR-424-5p, hsa-miR-4286, hsa-miR-4310, hsa-miR-4327, hsa-miR-4429, hsa-miR-4433a-3p, hsa-miR-4468, hsa-miR-4469, hsa-miR-4475, hsa-miR-449a, hsa-miR-449b-5p, hsa-miR-450b-3p, hsa-miR-4524a-5p,
hsa-miR-4524b-5p, hsa-miR-4539, hsa-miR-4650-5p, hsa-miR-4667-3p, hsa-miR-4691-5p, hsa-miR-4709-3p, hsa-miR-4712-3p, hsa-miR-4713-3p, hsa-miR-4714-3p, hsa-miR-4722-3p, hsa-miR-4731-5p, hsa-miR-4735-3p, hsa-miR-4740-3p, hsa-miR-4753-3p, hsa-miR-4772-3p, hsa-miR-4790-3p, hsa-miR-484, hsa-miR-497-5p, hsa-miR-5007-3p, hsa-miR-503-5p, hsa-miR-512-3p, hsa-miR-516a-3p, hsa-miR-516b-3p, hsa-miR-5186, hsa-miR-5189-5p,
hsa-miR-518a-5p, hsa-miR-519d-3p, hsa-miR-520a-3p, hsa-miR-520b-3p, hsa-miR-520c-3p, hsa-miR-520d-3p, hsa-miR-520e-3p, hsa-miR-520g-3p, hsa-miR-520h, hsa-miR-526b-3p, hsa-miR-527, hsa-miR-548aw, hsa-miR-548s, hsa-miR-552-3p, hsa-miR-555, hsa-miR-5589-5p, hsa-miR-577, hsa-miR-612, hsa-miR-627-3p, hsa-miR-638, hsa-miR-645, hsa-miR-646, hsa-miR-665, hsa-miR-6721-5p, hsa-miR-6727-3p,
hsa-miR-6747-3p, hsa-miR-6749-3p, hsa-miR-6768-3p, hsa-miR-6778-3p, hsa-miR-6792-3p, hsa-miR-6838-5p, hsa-miR-6853-3p, hsa-miR-6860, hsa-miR-6865-3p, hsa-miR-6870-3p, hsa-miR-6871-3p, hsa-miR-6892-5p, hsa-miR-7107-5p, hsa-miR-7157-5p, hsa-miR-7162-5p, hsa-miR-764, hsa-miR-769-3p, hsa-miR-7845-5p, hsa-miR-8052, hsa-miR-8064, hsa-miR-921, hsa-miR-922, hsa-miR-93-5p

microRNA set: DCTN5
